EFO-27
Homo sapiens, Harmonizome dataset GDSC Cell Line Gene Expression Profiles

Human ovary adenocarcinoma cell line; established from the solid omental metastasis of a mucinous papillary adenocarcinoma of the ovary of a 36-year-old woman in 1979. (BRENDA Tissue and Enzyme Source Ontology, BTO_0002033)

Set type: cell line
Association: gene-cell line associations by differential expression of gene across cell lines
Measurement: gene expression by microarray

High expression (41):
- CASK (calcium/calmodulin dependent serine protein kinase)
- IDO1 (indoleamine 2,3-dioxygenase 1)
- KDM1A (lysine demethylase 1A)
- TRIM32 (tripartite motif containing 32)
- PTGIS (prostaglandin I2 synthase)
- TNFSF9 (TNF superfamily member 9)
- MKRN2 (makorin ring finger protein 2)
- SURF1 (SURF1 cytochrome c oxidase assembly factor)
- AGPAT2 (1-acylglycerol-3-phosphate O-acyltransferase 2)
- KRT81 (keratin 81)
- NAA10 (N-alpha-acetyltransferase 10, NatA catalytic subunit)
- EGFL7 (EGF like domain multiple 7)
- KCNK15 (potassium two pore domain channel subfamily K member 15)
- MAL (mal, T cell differentiation protein (MAL blood group))
- FBP2 (fructose-bisphosphatase 2)
- GAPVD1 (GTPase activating protein and VPS9 domains 1)
- IFNGR1 (interferon gamma receptor 1)
- SPTLC1 (serine palmitoyltransferase long chain base subunit 1)
- DEGS1 (delta 4-desaturase, sphingolipid 1)
- ZNF189 (zinc finger protein 189)
- EFNB3 (ephrin B3)
- TJP1 (tight junction protein 1)
- AP3S2 (adaptor related protein complex 3 subunit sigma 2)
- SETX (senataxin)
- ADAP2 (ArfGAP with dual PH domains 2)
- BMAL1 (basic helix-loop-helix ARNT like 1)
- ZNF133 (zinc finger protein 133)
- NFAT5 (nuclear factor of activated T cells 5)
- EDAR (ectodysplasin A receptor)
- PNPLA4 (patatin like domain 4, phospholipase and triacylglycerol lipase)
- PTPRA (protein tyrosine phosphatase receptor type A)
- PCDH1 (protocadherin 1)
- ZMYM1 (zinc finger MYM-type containing 1)
- CHST3 (carbohydrate sulfotransferase 3)
- IVD (isovaleryl-CoA dehydrogenase)
- CDK9 (cyclin dependent kinase 9)
- EEIG1 (estrogen-induced osteoclastogenesis regulator 1)
- CELSR2 (cadherin EGF LAG seven-pass G-type receptor 2)
- MRPS10 (mitochondrial ribosomal protein S10)
- KLK5 (kallikrein related peptidase 5)
- CTH (cystathionine gamma-lyase)

Low expression (219):
ZNF701, GGT1, NEUROD6, HTR4, SDHAP1, IGHM, NUDT7, PPP1R14D, CYP2C19, LRRC41, TCEAL2, ARF1P1, SLC25A30, AQP4, CRYGB, MEF2D, RAB40A, UQCRH, SLAMF1, ZIM2, SDHA, CX3CL1, P2RY4, NR4A2, APOD,
LIFR, FAT4, RUNX1T1, MVK, SDCCAG8, CEP41, ZNF227, ATP8A1, MEFV, ADCY10, ZNF224, DLG4, PPIA, RCAN2, AGTR1, UBA2, PTPRC, COMMD1, OR7A10, GFM1, MLLT3, ELMO1, GPRC5D, EDIL3, SMTN,
OR1F1, RORA, IGL, KLRF1, TRPV5, PSPN, PSG3, GZMB, OLFM1, CLDN17, CCL18, PHEX, PCDHA9, SCGB1A1, CYP11B2, DMC1, CD5L, SPTA1, ADCYAP1R1, PZP, KCNJ15, RIT2, RASGRF1, RUNX2, MT3,
LMNB1, PIEZO2, ACTC1, SPCS3, CACNA1C, INPPL1, PRPF6, IGLV2-14, BTG3, FOXP3, TREM2, ATG10, IFNA1, CXCL5, IFNG, CYSLTR2, VWF, VSNL1, CLDN11, SERPIND1, DGCR6L, GUCY1A1, TRO, GNAT1, SNTB1,
ASCL3, TTC21B, GRAP, GRIA2, KCNV2, DHRS9, HMMR, HIPK3, RAB9BP1, ZNF835, BANK1, FGB, MEIS1, KCNMB1, CENPF, LPL, SCAF4, NCAPG, MSR1, IDI1, TAS2R16, ETV1, PHC3, ITGB3, FAM153A,
HOXB8, H4C6, ADAM23, OR2H1, IVL, SCN9A, GPR4, CYP3A4, TMEM40, MCAM, FUT5, CACNG3, GDF3, KIR3DL2, DYNLT3, FAM110D, DKFZP434C153, SERPINC1, CAPN9, SPDEF, CHD4, KRT75, HAVCR1, RAPGEF3, KIF15,
RNF20, PI15, GRM7, MFAP4, KRT83, MBD4, S1PR4, NCAPD2, KCNC3, CNTN2, PLCL1, SCN8A, NLGN3, INCENP, CELF2, COL10A1, PCDHB1, FAM30A, GABRA1, WDR41, LDLR, SEMA3D, PAX5, ATAD2, MYCT1,
GZMM, PDCD1, KIF4A, GPR50, MAU2, MYO7A, RORB, DNMT3A, SLC27A6, SCN7A, STX11, PCDHGC3, DCTN3, ZNF345, NASP, MMP1, DDX39A, KRT3, SV2C, YOD1, GYPB, CXCR4, RDH16, PDZRN4, KIF2C,
GJA5, SCARF1, PDE5A, KIR2DS5, GRIA4, UMOD, KIF14, SH2D3C, CDCA3, MT4, CFH, GLUL, ACSBG1, TRPC6, NPM3, KIFC1, DOC2B, LIG1, DIRAS2
